CUL5 (Homo sapiens): relations recorded in curated interaction databases

CUL5 interacts with ACD (IntAct/BioGRID) [PMID 21145461]; ACLY (BioGRID) [PMID 35831314]; ACTB (IntAct/BioGRID) [PMID 21145461]; ACTBL2 (IntAct/BioGRID) [PMID 21145461]; AGL (IntAct/BioGRID) [PMID 21145461]; AGO2 (IntAct/BioGRID) [PMID 21145461]; AGO3 (IntAct/BioGRID) [PMID 21145461]; AHSA1 (IntAct/BioGRID) [PMID 21145461]; AIFM1 (IntAct/BioGRID) [PMID 21145461, 35831314]; AIMP2 (BioGRID) [PMID 35831314]; ALG3 (HPRD) [PMID 17636018]; ANAPC11 (BioGRID) [PMID 10230407, 31253590]; ANKRD9 (BioGRID) [PMID 30293565]; ANXA1 (IntAct/BioGRID) [PMID 21145461]; ANXA11 (IntAct/BioGRID) [PMID 21145461]; ANXA6 (IntAct/BioGRID) [PMID 21145461]; ANXA7 (IntAct/BioGRID) [PMID 21145461]; AP3B2 (BioGRID) [PMID 31253590]; APOBEC3C (BioGRID) [PMID 34518685]; APOBEC3G (BioGRID) [PMID 34518685]; ARHGAP24 (BioGRID) [PMID 36168627]; ARIH2 (IntAct/BioGRID) [PMID 24076655, 30587576, 31253590, 33961781, 35831314]; ARRB2 (IntAct/BioGRID) [PMID 17620599]; ASB1 (IntAct/BioGRID/HPRD) [PMID 16325183, 18187417, 21145461, 24337577, 28514442, 31253590 and 1 more]; ASB10 (BioGRID) [PMID 24337577].
CUL5 interacts with ASB11 (BioGRID) [PMID 24337577, 31387940]; ASB12 (IntAct/BioGRID/HPRD) [PMID 16325183]; ASB13 (IntAct/BioGRID) [PMID 21145461, 24337577, 28514442, 31253590, 33961781]; ASB14 (BioGRID) [PMID 24337577]; ASB15 (BioGRID) [PMID 24337577]; ASB16 (BioGRID) [PMID 24337577]; ASB18 (BioGRID) [PMID 24337577]; ASB2 (IntAct/BioGRID/HPRD) [PMID 16325183, 19300455, 21119685, 24044920, 28514442, 33961781]; ASB3 (IntAct/BioGRID) [PMID 17353931, 18187417, 21145461, 24337577, 28514442, 31253590 and 1 more]; ASB4 (BioGRID/HPRD) [PMID 17636018, 24337577]; ASB5 (BioGRID) [PMID 24337577]; ASB6 (IntAct/BioGRID) [PMID 16325183, 21145461, 24337577, 28514442, 31253590, 33961781]; ASB7 (IntAct/BioGRID/HPRD) [PMID 16325183, 21145461, 24337577, 27697924, 28514442, 31253590 and 1 more]; ASB8 (IntAct/BioGRID) [PMID 24337577, 26186194, 28514442, 31253590, 33961781]; ASB9 (IntAct/BioGRID) [PMID 17148442, 20302626, 23806657, 23837592, 24337577, 26186194 and 2 more]; ASXL2 (BioGRID) [PMID 36180891]; ASXL3 (BioGRID) [PMID 36180891]; ATAD3B (IntAct/BioGRID) [PMID 21145461]; ATF1 (BioGRID) [PMID 21145461]; ATP5F1A (IntAct/BioGRID) [PMID 21145461]; BAG4 (IntAct/BioGRID) [PMID 21145461]; BIK (BioGRID) [PMID 31387940]; BRD4 (BioGRID) [PMID 32416067]; BTBD1 (IntAct/BioGRID) [PMID 21145461]; BTRC (BioGRID) [PMID 27910872].
CUL5 interacts with C1QBP (IntAct/BioGRID) [PMID 21145461]; CALD1 (IntAct) [PMID 21145461]; CAND1 (IntAct/BioGRID) [PMID 12504025, 21145461, 21249194, 22405651, 28514442, 31253590 and 1 more]; CAPN1 (BioGRID) [PMID 35831314]; CARM1 (IntAct/BioGRID) [PMID 21145461]; CBFB (IntAct/DIP/BioGRID) [PMID 22479405, 23098073, 24390320, 24390335, 24402281, 31253590]; CCDC184 (IntAct/BioGRID) [PMID 21145461]; CCDC22 (IntAct) [PMID 23563313]; CCNB1IP1 (IntAct/BioGRID) [PMID 32296183]; CCNDBP1 (IntAct/BioGRID) [PMID 25416956, 31515488]; CCNF (BioGRID) [PMID 36114006]; CCT4 (BioGRID) [PMID 21145461]; CDC34 (BioGRID) [PMID 29564676]; CIRBP (IntAct/BioGRID) [PMID 21145461]; CISH (IntAct/BioGRID) [PMID 16961462, 18508766, 26186194, 28514442, 31253590, 33961781]; CKB (BioGRID) [PMID 34518685]; CLTC (IntAct/BioGRID) [PMID 21145461, 35831314]; COG6 (IntAct/BioGRID) [PMID 32296183]; COLGALT1 (BioGRID) [PMID 35831314]; COMMD1 (BioGRID) [PMID 21778237]; COMMD9 (BioGRID) [PMID 31253590]; COPS2 (IntAct/BioGRID/HPRD) [PMID 11337588, 21145461, 31253590, 32047038]; COPS3 (IntAct/BioGRID/HPRD) [PMID 11337588, 19295130, 21145461, 31253590]; COPS4 (IntAct/BioGRID/HPRD) [PMID 11337588, 21145461, 31253590]; COPS5 (IntAct/BioGRID/HPRD) [PMID 11337588, 21145461, 30587576, 31253590, 31950832, 36423380].
CUL5 interacts with COPS6 (IntAct/BioGRID/HPRD) [PMID 11337588, 19295130, 19615732, 21145461, 31253590, 33961781]; COPS7A (IntAct/BioGRID/HPRD) [PMID 11337588, 21145461, 31253590, 33961781]; COPS7B (IntAct/BioGRID) [PMID 21145461, 31253590, 33961781]; COPS8 (IntAct/BioGRID/HPRD) [PMID 11337588, 21145461, 30587576, 31253590]; COPS9 (IntAct/BioGRID) [PMID 21145461]; CREB1 (BioGRID) [PMID 36662868]; CREBBP (BioGRID) [PMID 35831314]; CTPS1 (IntAct/BioGRID) [PMID 21145461]; CTSD (IntAct/BioGRID) [PMID 21145461]; CUL1 (IntAct/DIP/BioGRID) [PMID 19037258, 19617556, 21145461]; CUL2 (IntAct/DIP/BioGRID/HPRD) [PMID 17636018, 19037258, 19617556, 21145461]; CUL3 (IntAct/DIP/BioGRID) [PMID 19037258, 19617556, 21145461, 22709582, 35563538]; CUL4A (IntAct/DIP/BioGRID) [PMID 19617556, 21145461]; CUL4B (IntAct/DIP/BioGRID) [PMID 19617556, 21145461]; CYLD (BioGRID) [PMID 31067453]; DAAM2 (BioGRID) [PMID 31253590]; DARS1 (IntAct/BioGRID) [PMID 21145461, 35831314]; DAZAP1 (IntAct/BioGRID) [PMID 21145461]; DCAF1 (IntAct/BioGRID) [PMID 21145461]; DCAF11 (IntAct/BioGRID) [PMID 21145461, 31253590]; DCAF7 (IntAct/BioGRID) [PMID 21145461]; DCTPP1 (IntAct/BioGRID) [PMID 21145461]; DCUN1D1 (IntAct/DIP/BioGRID) [PMID 18826954, 19617556, 21145461, 23201271, 26906416, 30587576 and 1 more]; DCUN1D2 (IntAct/DIP/BioGRID) [PMID 19617556, 23201271, 26906416]; DCUN1D3 (BioGRID) [PMID 23201271, 26906416, 31253590].
CUL5 interacts with DCUN1D4 (BioGRID) [PMID 23201271, 26906416]; DCUN1D5 (BioGRID) [PMID 23201271, 26906416, 31253590]; DDB1 (IntAct/BioGRID) [PMID 21145461]; DDB2 (IntAct/BioGRID) [PMID 21145461]; DDX1 (IntAct/BioGRID) [PMID 21145461]; DDX3X (IntAct/BioGRID) [PMID 21145461]; DDX5 (IntAct/BioGRID) [PMID 21145461]; DDX56 (IntAct/BioGRID) [PMID 21145461]; DEPTOR (BioGRID) [PMID 25499913]; DFFB (BioGRID) [PMID 21145461]; DHX15 (IntAct/BioGRID) [PMID 21145461]; DHX30 (IntAct/BioGRID) [PMID 21145461]; DHX36 (BioGRID) [PMID 35831314]; DHX9 (IntAct/BioGRID) [PMID 21145461]; DIO2 (BioGRID) [PMID 15965468]; DIS3 (IntAct/BioGRID) [PMID 21145461]; DLD (IntAct) [PMID 21145461]; DNAH12 (BioGRID) [PMID 24337577]; DNAJA1 (IntAct/BioGRID) [PMID 21145461]; DNAJA3 (IntAct/BioGRID) [PMID 21145461]; DNAJC10 (IntAct/BioGRID) [PMID 21145461]; DNAJC8 (BioGRID) [PMID 35831314]; DNMT3B (BioGRID) [PMID 20847044]; DPY19L4 (IntAct/BioGRID) [PMID 21145461]; DPYSL2 (BioGRID) [PMID 35831314].
CUL5 interacts with EEF1A1 (IntAct/BioGRID) [PMID 21145461]; EEF1A2 (IntAct/BioGRID) [PMID 21145461]; EEF1B2 (IntAct/BioGRID) [PMID 21145461]; EEF1D (IntAct/BioGRID) [PMID 21145461]; EEF2 (IntAct/BioGRID) [PMID 21145461]; EFTUD2 (IntAct/BioGRID) [PMID 21145461]; ELAVL1 (IntAct/BioGRID) [PMID 21145461]; ELOA (IntAct/BioGRID/HPRD) [PMID 11384984, 19037258, 25878247, 28292928, 30794906]; ELOB (IntAct/DIP/BioGRID/HPRD) [PMID 11384984, 14564014, 14960280, 15574593, 16530799, 17351129 and 16 more]; ELOC (IntAct/DIP/BioGRID/HPRD) [PMID 11384984, 14564014, 14960280, 15574593, 16530799, 17351129 and 18 more]; ELOCP3 (BioGRID) [PMID 21145461]; ENO1 (IntAct/BioGRID) [PMID 21145461]; EPHA2 (BioGRID) [PMID 28883622]; EPRS1 (BioGRID) [PMID 35831314]; ERBB2 (IntAct/DIP/BioGRID) [PMID 19933325]; ERCC6 (BioGRID) [PMID 28292928]; ERCC8 (IntAct/BioGRID) [PMID 21145461]; ERO1A (BioGRID) [PMID 35831314]; ETFB (BioGRID) [PMID 31253590]; EWSR1 (IntAct/BioGRID) [PMID 21145461]; FAM98A (IntAct/BioGRID) [PMID 21145461]; FAR1 (IntAct/BioGRID) [PMID 21145461]; FBXO17 (IntAct/BioGRID) [PMID 21145461]; FBXW10 (IntAct/BioGRID) [PMID 21145461]; FCHO1 (IntAct/BioGRID) [PMID 21145461].
CUL5 interacts with FEM1A (IntAct/BioGRID) [PMID 28514442, 33961781]; FEM1B (IntAct/BioGRID) [PMID 18187417, 21145461, 28514442, 33961781]; FEM1C (IntAct/BioGRID) [PMID 28514442, 33961781]; FKBP4 (BioGRID) [PMID 35831314]; FUS (IntAct/BioGRID) [PMID 21145461]; G6PD (BioGRID) [PMID 35831314]; GARS1 (IntAct/BioGRID) [PMID 21145461, 35831314]; GART (IntAct/BioGRID) [PMID 21145461]; GDI1 (IntAct/BioGRID) [PMID 21145461]; GEMIN5 (IntAct/BioGRID) [PMID 21145461]; GHR (BioGRID) [PMID 25505247]; GLS (IntAct/BioGRID) [PMID 21145461]; GOLGA2 (IntAct/BioGRID) [PMID 21516116, 25416956]; GOLPH3 (BioGRID) [PMID 31253590]; GPN1 (IntAct/BioGRID) [PMID 21145461]; GPN3 (IntAct/BioGRID) [PMID 21145461]; GPS1 (IntAct/BioGRID/HPRD) [PMID 11337588, 21145461, 31253590]; GRSF1 (IntAct/BioGRID) [PMID 21145461]; H1-2 (IntAct/BioGRID) [PMID 21145461]; H1-5 (BioGRID) [PMID 22863883]; H2AC11 (BioGRID) [PMID 21145461]; H2AC13 (BioGRID) [PMID 21145461]; H2AC14 (BioGRID) [PMID 21145461]; H2AC15 (BioGRID) [PMID 21145461]; H2AC16 (BioGRID) [PMID 21145461].
CUL5 interacts with H2AC17 (BioGRID) [PMID 21145461]; H2AC4 (BioGRID) [PMID 21145461]; H2AC8 (BioGRID) [PMID 21145461]; H2BC21 (IntAct/BioGRID) [PMID 21145461]; H4C1 (BioGRID) [PMID 21145461]; H4C11 (BioGRID) [PMID 21145461]; H4C12 (BioGRID) [PMID 21145461]; H4C13 (BioGRID) [PMID 21145461]; H4C14 (BioGRID) [PMID 21145461]; H4C15 (BioGRID) [PMID 21145461]; H4C16 (BioGRID) [PMID 21145461]; H4C2 (BioGRID) [PMID 21145461]; H4C3 (BioGRID) [PMID 21145461]; H4C4 (BioGRID) [PMID 21145461]; H4C5 (BioGRID) [PMID 21145461]; H4C6 (BioGRID) [PMID 21145461]; H4C8 (BioGRID) [PMID 21145461]; H4C9 (BioGRID) [PMID 21145461]; HARS1 (BioGRID) [PMID 35831314]; HERC5 (BioGRID) [PMID 35671810]; HNRNPA0 (IntAct/BioGRID) [PMID 21145461]; HNRNPA1 (IntAct/BioGRID) [PMID 21145461]; HNRNPA2B1 (IntAct/BioGRID) [PMID 21145461]; HNRNPA3 (IntAct/BioGRID) [PMID 21145461, 35831314]; HNRNPAB (IntAct/BioGRID) [PMID 21145461].
CUL5 interacts with HNRNPC (IntAct/BioGRID) [PMID 21145461]; HNRNPCL1 (IntAct/BioGRID) [PMID 21145461]; HNRNPD (IntAct/BioGRID) [PMID 21145461]; HNRNPDL (IntAct/BioGRID) [PMID 21145461]; HNRNPF (IntAct/BioGRID) [PMID 21145461]; HNRNPH1 (IntAct/BioGRID) [PMID 21145461, 35831314]; HNRNPH2 (BioGRID) [PMID 21145461]; HNRNPH3 (IntAct/BioGRID) [PMID 21145461]; HNRNPK (IntAct/BioGRID) [PMID 21145461]; HNRNPL (BioGRID) [PMID 28611215, 35831314]; HNRNPR (IntAct/BioGRID) [PMID 21145461]; HNRNPU (IntAct/BioGRID) [PMID 21145461]; HNRNPUL1 (IntAct/BioGRID) [PMID 21145461]; HP1BP3 (IntAct/BioGRID) [PMID 21145461]; HPRT1 (IntAct/BioGRID) [PMID 21145461]; HSCB (IntAct) [PMID 24606901]; HSD17B10 (IntAct/BioGRID) [PMID 21145461]; HSP90AA1 (IntAct/BioGRID) [PMID 19933325, 21145461]; HSP90AA2P (IntAct) [PMID 21145461]; HSP90AB1 (IntAct/BioGRID) [PMID 21145461]; HSP90B1 (IntAct/BioGRID) [PMID 21145461]; HSP90B2P (IntAct) [PMID 21145461]; HSPA1A (DIP/BioGRID) [PMID 19933325, 21145461]; HSPA1B (DIP/BioGRID) [PMID 19933325, 21145461]; HSPA1L (IntAct/BioGRID) [PMID 21145461].
CUL5 interacts with HSPA4 (IntAct/BioGRID) [PMID 19933325, 21145461]; HSPA5 (IntAct/BioGRID) [PMID 21145461]; HSPA7 (IntAct/BioGRID) [PMID 21145461]; HSPA8 (IntAct/BioGRID) [PMID 21145461]; HSPA9 (IntAct/BioGRID) [PMID 21145461]; HTT (IntAct) [PMID 17500595, 32814053]; IARS1 (BioGRID) [PMID 35831314]; IGF2BP1 (IntAct/BioGRID) [PMID 21145461]; IGHV3OR15-7 (BioGRID) [PMID 21145461]; ILF2 (IntAct/BioGRID) [PMID 21145461]; ILF3 (IntAct/BioGRID) [PMID 21145461]; ILK (BioGRID) [PMID 21145461]; INPP4A (BioGRID) [PMID 31253590]; IRF4 (IntAct) [PMID 21145461]; JUN (IntAct) [PMID 25609649]; KANK4 (IntAct/BioGRID) [PMID 32296183]; KAT6A (BioGRID) [PMID 36180891]; KHSRP (IntAct/BioGRID) [PMID 21145461]; KIF23 (BioGRID) [PMID 35831314]; KLHDC1 (BioGRID) [PMID 31253590]; KLHDC2 (IntAct/BioGRID) [PMID 18187417, 21145461, 28514442, 33961781]; KLHDC3 (IntAct/BioGRID) [PMID 18187417, 28514442]; KLHL15 (IntAct/BioGRID) [PMID 21145461]; KLHL18 (IntAct/BioGRID) [PMID 21145461]; KLHL42 (IntAct/BioGRID) [PMID 21145461].
CUL5 interacts with KNG1 (IntAct/BioGRID) [PMID 11384984, 19037258]; KRT1 (IntAct/BioGRID) [PMID 21145461]; KRT10 (IntAct/BioGRID) [PMID 21145461]; KRT13 (IntAct/BioGRID) [PMID 21145461]; KRT14 (IntAct/BioGRID) [PMID 21145461]; KRT2 (IntAct/BioGRID) [PMID 21145461]; KRT24 (IntAct/BioGRID) [PMID 21145461]; KRT3 (IntAct/BioGRID) [PMID 21145461]; KRT5 (IntAct/BioGRID) [PMID 21145461]; KRT6A (IntAct/BioGRID) [PMID 21145461]; KRT6B (IntAct/BioGRID) [PMID 21145461]; KRT75 (IntAct/BioGRID) [PMID 21145461]; KRT77 (IntAct/BioGRID) [PMID 21145461]; KRT9 (IntAct/BioGRID) [PMID 21145461]; KYAT3 (BioGRID) [PMID 31253590]; LARP1 (IntAct/BioGRID) [PMID 21145461]; LARS1 (BioGRID) [PMID 35831314]; LDHA (IntAct/BioGRID) [PMID 21145461]; LDHD (BioGRID) [PMID 21145461]; LGALS3BP (IntAct/BioGRID) [PMID 21145461]; LRPAP1 (BioGRID) [PMID 35831314]; LRR1 (IntAct/BioGRID) [PMID 21145461]; LRRC28 (IntAct/BioGRID) [PMID 28514442, 31253590, 33961781]; LRRC41 (IntAct/BioGRID) [PMID 21145461, 28514442, 31253590, 33961781]; LRRC58 (IntAct/BioGRID) [PMID 28514442, 31253590, 33961781].
CUL5 interacts with LRRK2 (IntAct) [PMID 31046837]; LUZP1 (IntAct/BioGRID) [PMID 21145461]; MAN1B1 (IntAct/BioGRID) [PMID 21145461]; MAPT (IntAct) [PMID 35063084]; MAT2B (BioGRID) [PMID 35831314]; MAX (BIND) [PMID 12808131]; MBD3 (BioGRID) [PMID 33016927]; MCM7 (IntAct/BioGRID) [PMID 21145461]; METAP2 (IntAct/BioGRID) [PMID 28514442, 33961781]; MKI67 (IntAct/BioGRID) [PMID 26949251]; MOV10 (BioGRID) [PMID 29258557]; MRPS2 (IntAct/BioGRID) [PMID 21145461]; MYC (BIND) [PMID 12808131]; MYCN (BioGRID) [PMID 35013218]; MYL4 (BioGRID) [PMID 31253590]; NAMPT (IntAct/BioGRID) [PMID 21145461]; NAP1L1 (IntAct/BioGRID) [PMID 21145461]; NAP1L4 (IntAct/BioGRID) [PMID 21145461]; NCBP1 (IntAct/BioGRID) [PMID 21145461]; NCL (IntAct/BioGRID) [PMID 21145461]; NEDD4 (BioGRID) [PMID 25216516]; NEDD8 (IntAct/BioGRID) [PMID 18274552, 18805092, 21145461, 28514442, 28522566, 31253590 and 1 more]; NEURL2 (HPRD) [PMID 14960280]; NFKB1 (IntAct/BioGRID) [PMID 21145461]; NKAP (IntAct/BioGRID) [PMID 21145461].
CUL5 interacts with NOS2 (BioGRID) [PMID 21199876, 23438482]; NOSIP (IntAct/BioGRID) [PMID 28514442, 33961781]; NPM1 (IntAct/BioGRID) [PMID 21145461]; NSF (BioGRID) [PMID 35831314]; NSUN2 (IntAct/BioGRID) [PMID 21145461]; NT5DC4 (IntAct/BioGRID) [PMID 21145461]; NTRK1 (BioGRID) [PMID 25921289]; NUDC (BioGRID) [PMID 35831314]; NUDT1 (IntAct/BioGRID) [PMID 21145461]; NUP62 (IntAct/BioGRID) [PMID 21145461]; NXF1 (BioGRID) [PMID 22658674]; NXT2 (BioGRID) [PMID 33961781]; OSMR (IntAct/BioGRID) [PMID 21145461]; PABPC1 (IntAct/BioGRID) [PMID 21145461]; PABPC4 (IntAct/BioGRID) [PMID 21145461]; PABPN1 (IntAct/BioGRID) [PMID 21145461]; PAK2 (BioGRID) [PMID 35831314]; PCBD1 (IntAct/BioGRID) [PMID 21145461]; PCBP1 (IntAct/BioGRID) [PMID 21145461]; PCK1 (IntAct/BioGRID) [PMID 21145461]; PCMTD1 (IntAct/BioGRID) [PMID 21145461, 28514442, 31253590, 33961781, 35486881]; PCMTD2 (IntAct/BioGRID) [PMID 18187417, 21145461, 28514442, 31253590, 33961781]; PCNA (IntAct/BioGRID) [PMID 21145461]; PDCD6 (IntAct/BioGRID) [PMID 21145461]; PDE12 (BioGRID) [PMID 22863883].
CUL5 interacts with PDIA6 (IntAct/BioGRID) [PMID 21145461]; PEPD (BioGRID) [PMID 35831314]; PHGDH (IntAct/BioGRID) [PMID 21145461]; PHKA2 (BioGRID) [PMID 21145461]; PKM (IntAct/BioGRID) [PMID 21145461]; PLEKHA4 (BioGRID) [PMID 31091453]; PLOD1 (IntAct/BioGRID) [PMID 21145461]; PLS3 (IntAct/BioGRID) [PMID 21145461]; PMAIP1 (BioGRID) [PMID 27591266]; POLR2A (IntAct/BioGRID) [PMID 21145461, 30349055]; POLR2B (IntAct/BioGRID) [PMID 21145461]; POLR2C (IntAct/BioGRID) [PMID 21145461]; POLR2D (IntAct/BioGRID) [PMID 21145461]; POLR2I (IntAct/BioGRID) [PMID 21145461]; PPL (BioGRID) [PMID 35831314]; PPM1H (BioGRID) [PMID 35831314]; PPP2CA (IntAct/BioGRID) [PMID 21145461]; PRDX1 (IntAct/BioGRID) [PMID 21145461, 33712558]; PRDX3 (IntAct/BioGRID) [PMID 21145461]; PREP (BioGRID) [PMID 35831314]; PRKACA (HPRD) [PMID 10898738]; PRKDC (IntAct/BioGRID) [PMID 21145461]; PRKN (BioGRID) [PMID 35256949, 35509820]; PRNP (BioGRID) [PMID 36543142]; PRPF39 (IntAct/BioGRID) [PMID 21145461].
CUL5 interacts with PTBP1 (IntAct/BioGRID) [PMID 21145461]; PTPN5 (IntAct/BioGRID) [PMID 21988832]; PWWP3A (BioGRID) [PMID 21145461]; QARS1 (BioGRID) [PMID 35831314]; QPCT (IntAct/BioGRID) [PMID 21145461]; RAB40A (IntAct/BioGRID) [PMID 26186194, 28514442, 33961781]; RAB40AL (IntAct/BioGRID) [PMID 26186194, 28514442, 33961781]; RAB40B (IntAct/BioGRID) [PMID 18187417, 21145461, 26186194, 28514442, 33961781, 33999101 and 1 more]; RAB40C (IntAct/BioGRID) [PMID 15601820, 21145461, 28514442, 31253590, 33961781, 35512830]; RARA (BioGRID) [PMID 21145461]; RBM3 (IntAct/BioGRID) [PMID 21145461]; RBX1 (BIND/IntAct/BioGRID/HPRD) [PMID 10230407, 11384984, 11861641, 14564014, 14960280, 15574593 and 9 more]; RCBTB1 (IntAct/BioGRID) [PMID 21145461]; RECQL4 (BioGRID) [PMID 29229926]; RECQL5 (IntAct/BioGRID) [PMID 21145461]; RHOBTB1 (BioGRID) [PMID 18835386]; RHOBTB2 (BioGRID) [PMID 18835386]; RHOU (BioGRID) [PMID 26598620]; RIGI (BioGRID) [PMID 32513696]; RNF187 (IntAct/BioGRID) [PMID 28514442, 33961781]; RNF2 (BioGRID) [PMID 24457600]; RNF7 (IntAct/BioGRID/HPRD) [PMID 10230407, 16325183, 17828303, 19250909, 21145461, 21516116 and 21 more]; RNMT (IntAct/BioGRID) [PMID 21145461]; RPL10A (IntAct/BioGRID) [PMID 21145461]; RPL10P16 (BioGRID) [PMID 21145461].
CUL5 interacts with RPL11 (IntAct/BioGRID) [PMID 21145461]; RPL12 (IntAct/BioGRID) [PMID 21145461]; RPL13A (IntAct/BioGRID) [PMID 21145461]; RPL15 (IntAct/BioGRID) [PMID 21145461]; RPL18 (IntAct/BioGRID) [PMID 21145461]; RPL19 (IntAct/BioGRID) [PMID 21145461]; RPL21 (BioGRID) [PMID 21145461]; RPL21P16 (BioGRID) [PMID 21145461]; RPL21P19 (BioGRID) [PMID 21145461]; RPL22 (IntAct/BioGRID) [PMID 21145461]; RPL23A (IntAct/BioGRID) [PMID 21145461]; RPL24 (IntAct/BioGRID) [PMID 21145461]; RPL26L1 (IntAct/BioGRID) [PMID 21145461]; RPL27 (IntAct/BioGRID) [PMID 21145461]; RPL27A (IntAct/BioGRID) [PMID 21145461]; RPL29P30 (BioGRID) [PMID 21145461]; RPL3 (IntAct/BioGRID) [PMID 21145461]; RPL31 (IntAct/BioGRID) [PMID 21145461]; RPL35 (IntAct/BioGRID) [PMID 21145461]; RPL36AP37 (BioGRID) [PMID 21145461]; RPL38 (IntAct/BioGRID) [PMID 21145461]; RPL4 (IntAct/BioGRID) [PMID 21145461]; RPL5 (IntAct/BioGRID) [PMID 21145461]; RPL6 (IntAct/BioGRID) [PMID 21145461]; RPL7 (BioGRID) [PMID 21145461].
CUL5 interacts with RPL7A (IntAct) [PMID 21145461]; RPL7AP27 (BioGRID) [PMID 21145461]; RPL7AP9 (BioGRID) [PMID 21145461]; RPL7P32 (BioGRID) [PMID 21145461]; RPL8 (IntAct/BioGRID) [PMID 21145461]; RPLP0 (IntAct/BioGRID) [PMID 21145461]; RPLP1 (IntAct/BioGRID) [PMID 21145461]; RPLP2 (IntAct/BioGRID) [PMID 21145461]; RPS10 (IntAct/BioGRID) [PMID 21145461]; RPS13 (IntAct/BioGRID) [PMID 21145461]; RPS14 (IntAct/BioGRID) [PMID 21145461]; RPS15A (IntAct/BioGRID) [PMID 21145461]; RPS16 (IntAct/BioGRID) [PMID 21145461]; RPS18P5 (BioGRID) [PMID 21145461]; RPS19 (IntAct/BioGRID) [PMID 21145461]; RPS2 (IntAct/BioGRID) [PMID 21145461]; RPS20 (IntAct/BioGRID) [PMID 21145461]; RPS24 (IntAct/BioGRID) [PMID 21145461]; RPS25 (IntAct/BioGRID) [PMID 21145461]; RPS26P54 (BioGRID) [PMID 21145461]; RPS28 (IntAct/BioGRID) [PMID 21145461]; RPS3 (IntAct/BioGRID) [PMID 21145461]; RPS3A (IntAct/BioGRID) [PMID 21145461]; RPS4X (IntAct/BioGRID) [PMID 21145461]; RPS5 (IntAct/BioGRID) [PMID 21145461].
CUL5 interacts with RPS6 (IntAct/BioGRID) [PMID 21145461]; RPS7 (IntAct/BioGRID) [PMID 21145461]; RPS8 (IntAct/BioGRID) [PMID 21145461]; RPS9 (IntAct/BioGRID) [PMID 21145461]; RPSAP55 (BioGRID) [PMID 21145461]; RTCB (IntAct/BioGRID) [PMID 21145461]; RTRAF (IntAct/BioGRID) [PMID 21145461]; RWDD4 (IntAct/BioGRID) [PMID 21145461]; S100A7 (IntAct/BioGRID) [PMID 21145461]; S100A9 (IntAct/BioGRID) [PMID 21145461]; SAE1 (BioGRID) [PMID 22863883]; SAMHD1 (IntAct/BioGRID) [PMID 21145461]; SCFD1 (IntAct/BioGRID) [PMID 21145461]; SDHA (IntAct/BioGRID) [PMID 21145461]; SEC13 (BioGRID) [PMID 35831314]; SEC31A (BioGRID) [PMID 35831314]; SERPINB4 (IntAct/BioGRID) [PMID 21145461]; SHLD2 (BioGRID) [PMID 30154076]; SHMT2 (BioGRID) [PMID 22863883]; SKP1 (IntAct/BioGRID) [PMID 21145461]; SKP2 (IntAct/BioGRID) [PMID 21119685, 21145461]; SLAMF1 (BioGRID) [PMID 21145461]; SLC25A5 (IntAct/BioGRID) [PMID 21145461]; SMAD2 (IntAct/BioGRID/HPRD) [PMID 15231748]; SMARCA5 (IntAct/BioGRID) [PMID 21145461].
CUL5 interacts with SMURF1 (BIND/HPRD) [PMID 15761153]; SNRNP200 (IntAct/BioGRID) [PMID 21145461]; SNRNP70 (IntAct/BioGRID) [PMID 21145461]; SNRPA (IntAct/BioGRID) [PMID 21145461]; SNRPB (IntAct/BioGRID) [PMID 21145461]; SNRPB2 (IntAct/BioGRID) [PMID 21145461]; SNRPC (IntAct/BioGRID) [PMID 21145461]; SNRPD1 (BioGRID) [PMID 21145461]; SNRPD2 (IntAct/BioGRID) [PMID 21145461]; SNRPD3 (IntAct/BioGRID) [PMID 21145461]; SNRPE (IntAct/BioGRID) [PMID 21145461]; SNRPG (IntAct/BioGRID) [PMID 21145461]; SOCS1 (BioGRID/HPRD) [PMID 11384984, 29991678]; SOCS2 (IntAct/BioGRID) [PMID 21145461, 21980433, 23098073, 23897481, 26264872, 28514442 and 6 more]; SOCS3 (IntAct/BioGRID) [PMID 15601820, 17135358, 24438103, 30166453]; SOCS4 (IntAct/BioGRID) [PMID 21145461, 28514442, 31253590, 33961781]; SOCS5 (IntAct/BioGRID) [PMID 28514442, 33961781]; SOCS6 (IntAct/BioGRID) [PMID 21030588, 21145461, 26186194, 28514442, 28883622, 31253590 and 1 more]; SOCS7 (IntAct/BioGRID) [PMID 21145461, 24210661, 28514442, 31253590, 33961781]; SOX30 (IntAct/BioGRID) [PMID 21988832]; SOX9 (BioGRID) [PMID 33173725]; SPSB1 (IntAct/BioGRID) [PMID 15601820]; SPSB2 (IntAct/BioGRID) [PMID 15601820, 26186194, 28514442, 31253590, 33961781]; SPSB3 (IntAct/BioGRID) [PMID 21145461, 28514442, 31253590, 33961781]; SPSB4 (IntAct/BioGRID) [PMID 15601820, 28514442, 28931592, 33961781].
CUL5 interacts with SRSF2 (IntAct/BioGRID) [PMID 21145461]; SRSF3 (IntAct/BioGRID) [PMID 21145461]; SRSF7 (IntAct/BioGRID) [PMID 21145461]; SSBP1 (IntAct/BioGRID) [PMID 21145461]; SSR4 (IntAct/BioGRID) [PMID 21145461]; STK4 (IntAct/BioGRID) [PMID 21145461]; SUGT1 (BioGRID) [PMID 35831314]; SYNCRIP (IntAct/BioGRID) [PMID 21145461, 35831314]; TAF1 (BIND) [PMID 12808131]; TAF15 (IntAct/BioGRID) [PMID 21145461]; TEX35 (IntAct/BioGRID) [PMID 21145461]; TFG (IntAct/BioGRID) [PMID 21145461]; TGFBR1 (BIND/HPRD) [PMID 15761153]; TIA1 (IntAct/BioGRID) [PMID 21145461]; TIAL1 (IntAct/BioGRID) [PMID 21145461]; TIPARP (BioGRID) [PMID 35439318]; TNFSF13B (HPRD) [PMID 16325183]; TNKS2 (IntAct/BioGRID) [PMID 21145461]; TOP2A (IntAct/BioGRID) [PMID 21145461]; TOP2B (IntAct/BioGRID) [PMID 21145461, 28514442, 33961781]; TOR1AIP2 (IntAct/BioGRID) [PMID 21145461]; TPD52 (BioGRID) [PMID 35831314]; TPD52L2 (BioGRID) [PMID 22863883]; TRA2A (IntAct/BioGRID) [PMID 21145461]; TRA2B (IntAct/BioGRID) [PMID 21145461].
CUL5 interacts with TRAF2 (BioGRID) [PMID 35831314]; TRAF6 (BioGRID) [PMID 27233966, 28522566]; TRAP1 (BioGRID) [PMID 21145461]; TRIM16 (BioGRID) [PMID 27693506]; TRIM25 (BioGRID) [PMID 29117863]; TRIM27 (IntAct/BioGRID) [PMID 21145461]; TRIM67 (BioGRID) [PMID 36215168]; TSFM (HPRD) [PMID 11384984]; TUBA1C (IntAct/BioGRID) [PMID 21145461]; TUBA4A (IntAct/BioGRID) [PMID 21145461]; TUBA4B (IntAct/BioGRID) [PMID 21145461]; TUBB (IntAct/BioGRID) [PMID 21145461]; TUBB1 (IntAct/BioGRID) [PMID 21145461]; TUBB3 (IntAct) [PMID 21145461]; TUBB4A (BioGRID) [PMID 21145461]; TUBB4B (IntAct/BioGRID) [PMID 21145461]; TUFM (IntAct/BioGRID) [PMID 21145461]; TULP4 (IntAct/BioGRID) [PMID 21145461, 28514442, 31253590, 33961781]; TUT4 (IntAct/BioGRID) [PMID 21145461]; TXN (BioGRID) [PMID 35831314]; U2AF2 (IntAct/BioGRID) [PMID 21145461]; UBA1 (HPRD) [PMID 16325183]; UBA3 (IntAct/BioGRID) [PMID 18805092, 34518685]; UBC (BioGRID) [PMID 21145461, 28190767]; UBE2D1 (HPRD) [PMID 16325183].
CUL5 interacts with UBE2F (BioGRID) [PMID 22190037, 23300442, 27591266, 33712558]; UBE2L3 (BioGRID) [PMID 34518685]; UBE2M (IntAct/BioGRID) [PMID 18805092, 28581483]; UBE4A (BioGRID) [PMID 31253590]; UBQLN2 (BioGRID) [PMID 22863883]; UNC13D (BioGRID) [PMID 22863883]; UPF1 (IntAct/BioGRID) [PMID 21145461]; UPF3B (IntAct/BioGRID) [PMID 21145461]; VCP (BioGRID) [PMID 23383273]; VHL (BioGRID/HPRD) [PMID 11384984]; VPS36 (IntAct/BioGRID) [PMID 21145461]; WDR4 (BioGRID) [PMID 22863883]; WSB1 (IntAct/BioGRID/HPRD) [PMID 11384984, 18187417, 21145461, 28514442, 31253590, 33961781]; WSB2 (IntAct/BioGRID) [PMID 21145461, 28514442, 33961781]; XPOT (IntAct/BioGRID) [PMID 21145461]; XRCC6 (IntAct/BioGRID) [PMID 21145461]; YBX1 (IntAct) [PMID 25497084]; YBX3 (IntAct/BioGRID) [PMID 21145461]; ZNF525 (IntAct/BioGRID) [PMID 21145461]; ZNF846 (IntAct/BioGRID) [PMID 21145461]; ZRANB1 (BioGRID) [PMID 35944360].
CUL5 is in a complex with ASB1 (CORUM) [PMID 16325183]; ASB12 (CORUM) [PMID 16325183]; ASB2 (CORUM) [PMID 16325183]; ASB6 (CORUM) [PMID 16325183]; ASB7 (CORUM) [PMID 16325183]; ASB9 (CORUM) [PMID 23837592]; ELOB (CORUM) [PMID 15965468, 16325183, 23837592]; ELOC (CORUM) [PMID 15965468, 16325183, 23837592]; RBX1 (CORUM) [PMID 15965468]; RNF7 (CORUM) [PMID 16325183]; WSB1 (CORUM) [PMID 15965468].